# HCC1806

Organism: Homo sapiens
Source: Harmonizome dataset COSMIC Cell Line Gene Mutation Profiles
Set type: cell line
Association: gene-cell line associations by mutation of gene in cell line
Measurement: gene mutation by data aggregation

disease: primary acantholytic squamous cell carcinoma (Cell Line Ontology, CLO_0003644)

Genes (432):
ROS1, EPRS1, SLAMF1, TJP1, ACOX3, KIAA1671, FAM110B, ZFP69B, MUC16, BMP2KL, PCDHA6, OR10H1, RPRML, MICAL2, HABP2, HAPLN3, SOX11, CARD10, OTOF, PPM1G, ZNF608, MAST1, UCP2, GDNF, ARSH,
VCF2, TOGARAM1, SLC13A4, MUC6, SIGLEC1, MFHAS1, IPMK, CCDC34, ZNF841, UBXN11, REN, TFPI2, FBXL5, RAPGEF3, MRM2, HMG20B, LSS, PPP1R12C, PYROXD2, H2BC9, MAP1A, PSD, ABHD17A, FBXL6, PDE3B,
CSMD1, TMEM74, PCNT, GLP2R, GOLGA2, OTOG, PDAP1, HOOK2, ZNF607, SRRT, SORL1, ZNF148, VCAM1, CDC37, FLG, CD46, FMN2, EFCAB6, REV3L, AHNAK, ARAP1, AKNA, PRKDC, SLC18A2, CLSTN3,
NFAT5, GALM, WWC2, ADAMTS18, ZNF334, NAA16, POSTN, UTP4, NSUN6, FMR1NB, FUCA2, BMP3, PDE11A, GOLGA6L2, HDX, ZNF227, LILRB1, CD226, ZNF208, ANKHD1-EIF4EBP3, INPP5E, HEATR1, PRR14L, IL20, SHC3,
P2RX3, SEMA5A, TGM1, AOX1, ADGRL3, DNAH2, MORC2, ADAMTS12, RASAL1, CYP3A4, SLC12A9, TCEAL5, TMEM132C, ZNF211, ARHGEF5, PHLPP2, SLC11A2, PGA5, CTNNA2, CES2, MYLK3, NCF4, PSMG1, MAN2A2, ABCB4,
HNRNPCL1, HAUS5, SLC36A1, DMBT1, GTPBP2, ARHGAP39, PLXNC1, ZNF91, ZNF610, NDUFA5, SLC35F4, FAT1, NADK, MIB1, HIPK4, PGPEP1L, ANKRD36C, ALDH16A1, FAM227A, DAPK1, ABTB1, KIAA1549, LPP, CHMP2A, MUC4,
AXIN2, IQSEC3, BACH2, SERPINA12, DIDO1, CRISPLD1, VPS13B, NR2E3, FKBP7, ANKRD30A, SOWAHB, WDR81, MTMR3, ARHGEF10, MKI67, SLC6A20, CDC42BPG, POM121, KANK4, DRC1, POLR3D, SURF6, CCL4L1, UPRT, PPFIBP1,
ATN1, KCNK15, TUBA8, HES1, DNAH7, SLC24A3, RUNX2, UGT2B10, SEMA4G, ADAM7, PUM1, ZNF628, DHX34, CD101, NTF3, NUTM2D, EMC9, DIP2C, SLC12A4, KIF26A, FUT1, EMILIN1, ADH6, NUTM2E, LRRIQ1,
PEX1, KCNJ12, TBKBP1, PLEKHM2, PCDHB5, PEX16, SLC29A3, FCGRT, DMRTA1, NLGN4X, TSPAN33, ZNF487, NOTO, EML5, LTK, MYT1L, UCP3, MUC12, CUL7, OR2T33, CAMKK2, PAPLN, USHBP1, HYDIN, PPP6R1,
OTOGL, PRAMEF7, RP1L1, RNF8, SLIT1, COL14A1, DDX12P, CACNA1F, FDX1, TIGD7, ABCA8, GALC, COL19A1, HYCC1, BRD10, RHPN2, MYO19, RNF213, ASAP1, ABCA10, CDC42EP2, PHLDB2, CAMK1G, CENPF, RAPGEF5,
MUC17, GADD45GIP1, OVGP1, IGHMBP2, FBXO40, TP53, HIVEP3, ADCY8, TXNDC11, S1PR2, B4GALT3, GOLGA8IP, PNMT, CISH, ARHGAP11A, FLOT1, UQCR10, SMG6, NUTM2A, ZNF594, MYLK, PHF12, CEP135, CRACD, HEATR5B,
SNRNP200, PIGZ, ANKS3, EIF4A1, CBFA2T3, LOXL3, GLYATL3, STAB1, SLC34A1, ZMYM5, KAT14, DLEU2L, CDHR5, NBPF20, FBXL16, TECPR2, TMEM184A, PCDHB14, FAF1, NDUFS3, HLA-A, TRAM1L1, ATP10A, MCF2L, RRP1B,
A1BG, HLA-C, PTPRD, UBE2M, OR5A2, GAPT, OC90, LZTS2, TPST2, SLU7, ZNF3, PHACTR4, ANAPC2, ADNP, AVL9, NOS1, KRTAP5-2, COLEC12, ZNF717, PCLO, CUBN, CGNL1, KIR3DL3, PNMA5, ACAD8,
NUCB2, ZNF333, PLEKHS1, ZNF692, KRTAP5-11, ZSCAN5C, TTN, CGB1, KCND2, DST, SLC6A18, RBM19, PTPRH, ZMYM3, ALOX5, DOCK6, PHF21A, RHBDF2, COL4A2, ELF2, COL6A3, MTBP, CLOCK, ACSM2A, GRWD1,
SLC43A1, MUC3A, TXNRD1, NUP214, TMEM120B, MLYCD, SFRP5, DNAJB1, KLHL40, FRMD4A, INPP4B, CDSN, GPR157, GRAMD4, NUDCD3, MDN1, KMT2C, ZNF536, CFAP43, ANKLE2, ANK3, HLA-DRB1, PGA4, MNMIP1, VAC14,
NLRP4, TREML2, BIRC6, ANKHD1, POLR3E, GSTCD, BRD2, MMP8, PCDHGC3, TENM4, PCDHB18P, FCRL2, MYH1, NFATC2, SLC22A23, GPR19, TCF12, EPPK1, PRDM2, DOCK10, DLD, CYBRD1, OR5T3, ROBO2, CNTNAP3B,
NRP2, FYCO1, ARB2A, SULT1C3, CHIA, MUC3B, GCC2, ADGRG3, SLC7A13, ATXN3, DNAAF5, HYOU1, ZSCAN2, ENPP5, CNTN5, PCDHB3, SRGAP2, NEUROD6, CEMIP, ZC3H6, VCAN, TRAPPC10, KHDRBS1, MS4A8, CPT1B,
SCUBE1, ADGRG4, PREX2, PDGFRB, CPAMD8, BCAP29, ZKSCAN5
